Organism: Candida albicans SC5314
Source: Gene Ontology annotations
Aspect: biological process
Evidence codes: IBA biological aspect of ancestor

Genes annotated directly: involved in, IBA (4):
CAALFM_C601550CA, CAALFM_C602880WA, CAALFM_C603260WA, RNH1

Further genes annotated to more specific terms (1):
GCF1

GO term: mitochondrial DNA replication
The process in which new strands of DNA are synthesized in the mitochondrion.
Identifier: GO:0006264
Synonyms: mtDNA replication; replication of mitochondrial DNA
Parent terms: is a DNA-templated DNA replication; is a mitochondrial DNA metabolic process
Child terms with annotated genes: DNA synthesis involved in mitochondrial DNA replication (1)
